Transcription factor: ZKSCAN3 (zinc finger with KRAB and SCAN domains 3)
Species: Homo sapiens
Database: ChEA3 tissue library, osteoblast
Content: genes co-expressed with the factor in samples of this tissue

Co-expressed genes (300):
ZNF891, ATXN3, ZNF383, MYO15A, ZNF382, TOGARAM2, RPAP2, NIBAN3, ZNF766, HLA-DQA1, FAM228B, HNRNPA1P54, PTPN7, NUGGC, NOPCHAP1, MGAT4C, CFAP107, WDPCP, NPFFR1, OLA1P3, SLFN12L, SLC14A2, RP11-169L17.3, LIN28A, KLRD1,
HCAR1, ZNF554, MRPS17P1, MYLK3, IYD, SCIMP, SSTR2, REDIC1, CFAP221, TNFRSF9, SLC27A5, MIPOL1, ZNF26, FRK, NLRC3, KIAA2012, DPY19L2P2, OPHN1, KIR3DX1, ZNF713, KIAA1328, ZBTB8B, IKZF3, GLIPR1L2, TMEM212,
CYP3A5, RP11-307A17.2, ATP9B, SPN, ZNF665, NWD1, FAM221A, HELB, ZNF445, C12orf60, RP5-1000K24.2, MCF2L2, CCDC30, SACK1F, CCDC122, ZNF774, TMEM182, RP11-10O17.1, FCAR, CCDC125, IGHVII-20-3, AP005901.1, CYSLTR1, VWA5B1, MACC1,
MTRFR, CNDP1, RP11-153M7.3, NMNAT1, CYP1A2, LINC02898, KPNA5, C4orf36, CYP4F8, CA5A, ABHD12B, RP11-308D16.2, MUC5B, SAG, FAM135B, LY9, SLC24A4, HP, UNC80, NOS1, PGPEP1, CFAP54, MOGAT3, SULT1B1, SH2D3A,
CFAP92, GUSBP3, HERC2P5, ZC3H11D, FAM241A, REL, MROH7, AL023806.1, ATP10B, SLC35E3, RDH16, LYPD5, AGBL1, ZC3H12D, GALR1, HTN3, LRRC74B, RP11-153I24.5, OPRD1, PCDHA4, GADL1, STK33, STRC, SIDT1, ASTN2,
PCBD2, ADGRD2, ASB3, MYH7B, LST1, AC073065.3, SLC44A3-AS1, DCDC1, HAMP, TCEANC, SLC11A1, KLHL6, PRDM7, KCNJ5, RP11-188P8.3, YWHAQP5, SYNJ2BP, RNF125, ADGRF1, RASEF, DOCK8, HERC2P8, KIF6, RP11-719K4.7, CATSPERG,
GRAMD4P3, AL049794.1, CFAP74, FSIP2, TMPRSS4, SLC25A45, NANOG, PPP5D1P, MORC4, CFAP97D1, RP1-76C18.1, CCR4, RP11-536C10.3, KRT18P1, CHRNA7, TMEM266, PLIN5, EPPIN, POU2AF1, ORC4, A2ML1, ADIPOQ, SV2B, CRX, CALB1,
RP11-221H10.1, GNRHR2, NCKAP1L, GFI1B, RP4-701O16.5, ZNF556, ATP1A4, RP11-398A8.1, GRIN2B, AKR1B15, SLC24A1, MEFV, LAIR1, GRM6, RP11-124D2.7, APOBEC3A, ZNF70, ACKR2, RP11-74M13.4, RGR, MYO3B, FTO, GYG2P1, GDPGP1, XKR4,
CRIPTO, CDH7, ETFBKMT, FCRL2, SLC36A2, E2F3P2, HBG2, SLC6A20, RP11-346C16.6, RP11-402K9.1, IGSF6, CCL22, SPP2, REXO1L1P, SPINK9, HBM, ZIK1P1, GAB2, ALOX12P2, C2orf81, PYHIN1, KLB, TMPRSS3, MTCO1P4, RP11-399F4.1,
RP4-717M23.2, NEK5, RP11-526A4.1, TBC1D8B, C12orf76, ZNF19, LRRC69, C15orf40, STUM, LRRC57, SLC9A4, LRRK1, SLC16A10, DNAH2, C16orf82, NCMAP, SYTL1, PIGR, IL40, TRAK2, TCEANC2, VAV1, RP11-111M22.2, CYP4B1, RASSF6,
LRTOMT, BCL2L14, SYT17, LRRTM4, RP11-589C21.1, CLEC3A, MTO1, RPL21P122, SVOP, MUC4, RP11-804M7.1, ACOXL, IL12RB1, LILRA2, MPIG6B, ATCAY, TRAPPC2, ELOCP33, SEC14L6, FBXW4, PLEKHD1, CABP4, MAB21L3, SLC4A5, RP1-85D24.3,
AP4S1, RP11-331G2.6, RP11-347H15.1, GDA, BLOC1S6, AL353898.1, CTC-539A10.7, PCDH11Y, OR11H1, SLC3A1, GSG1L, SRGAP3, RP11-483E23.2, CTC-281F24.3, RPS6KA5, ACBD7, HTN1, PGM5P2, CYB5R5, RP11-586D19.1, SFTPB, PRSS27, TTC6, COL28A1, CR1
